embryonic/larval midgut
Drosophila melanogaster, FlyBase phenotype annotations (phenotypic class, or the anatomical structure affected)

Middle part of the embryonic/larval alimentary canal. The midgut runs from the proventriculus to its posterior end, where it meets the hindgut, immediately anterior to the insertion of the Malpighian tubules. In the larva, there are the 4 gastric caeca at the anterior end.

Identifier: FBbt:00001882
Synonyms: larval midgut; midintestine
Parent terms: is a midgut; part of embryonic/larval gut
Child terms with annotated genes: midgut imaginal island (3); embryonic/larval peritrophic membrane (1); embryonic/larval anterior midgut (11); embryonic/larval middle midgut (5); embryonic/larval posterior midgut (3); embryonic/larval midgut cell (16); gastric caecum (25); larval midgut epithelium (4)

Genes whose perturbation gives this phenotype (82):
- abd-A (abdominal A): abd-A<M1> (embryonic stage) PMID:1363088
- AkhR (Adipokinetic hormone receptor): AkhR<1> (third instar larval stage) PMID:22844248
- Alk (Anaplastic lymphoma kinase): Alk<1> PMID:12855999
- AMPKalpha (AMP-activated protein kinase alpha subunit): AMPKα<Δ39> PMID:20478298
- Atg2 (Autophagy-related 2): Atg2<unspecified> PMID:22555456
- Atg8a (Autophagy-related 8a): Atg8a<KG07569> (P-stage) PMID:25882046
- bap (bagpipe): bap<208> (embryonic stage) PMID:9671578
- beta-Spec (beta Spectrin): β-Spec<em12> (embryonic stage) PMID:10791978; β-Spec<em21> (embryonic stage) PMID:10791978; β-Spec<em6> (embryonic stage) PMID:10791978; 1 more
- betaTub60D (beta-Tubulin at 60D): βTub60D<2> (embryonic stage) PMID:8660882
- bly (bellyache): bly<1> (embryonic stage) PMID:8608920; bly<2> (embryonic stage) PMID:8608920
- bmm (brummer): bmm<1> (third instar larval stage) PMID:22844248
- br (broad): br<2Bc-2> (prepupal stage) PMID:12297099
- BRWD3 (BRWD3): BRWD3<psg13> (third instar larval stage) PMID:24374353
- Ca-alpha1D (Ca[2+]-channel protein alpha[[1]] subunit D): Ca-α1D<X7> (embryonic stage) PMID:9539432; Ca-α1D<X10> (embryonic stage) PMID:9539432
- cgd (congested): cgd<EH153> (embryonic stage) PMID:8608920; cgd<EH464> (embryonic stage) PMID:8608920
- Col4a1 (Collagen type IV alpha 1): Col4a1<DTS-L3> (third instar larval stage) PMID:26363084
- csw (corkscrew): csw<KN27> (embryonic stage, posterior) PMID:8458578
- da (daughterless): da<IIP106> (embryonic stage) PMID:7918099; da<10> (embryonic stage) PMID:7918099
- Diap1 (Death-associated inhibitor of apoptosis 1): Diap1<RNAi.hs> (heat sensitive) PMID:15150408
- dib (disembodied): dib<unspecified> PMID:12676319
- dpp (decapentaplegic): dpp<s22> PMID:8365566; dpp<s2> PMID:8365566; dpp<s6> PMID:8365566; 5 more
- Dronc (Death regulator Nedd2-like caspase): Dronc<51> (late third instar larval stage) PMID:15922568
- e(y)3 (enhancer of yellow 3): e(y)3<EMSl>
- EcR (Ecdysone receptor): EcR<GAL4::LBD.hs> (heat sensitive) PMID:11923209; EcR<RNAi.hs.PL> (embryonic stage) PMID:10985382; EcR<W53st> (embryonic stage) PMID:9413987
- Egfr (Epidermal growth factor receptor): Egfr<f1> (embryonic stage) PMID:9649506
- egh (egghead): egh<27> (embryonic stage) PMID:9012507
- Eip75B (Ecdysone-induced protein 75B): Eip75B<18> (embryonic stage) PMID:8582615
- Eip93F (Ecdysone-induced protein 93F): Eip93F<psg11> (third instar larval stage) PMID:24374353
- emc (extra macrochaetae): emc<AP6> (embryonic stage) PMID:7947322; emc<21> (embryonic stage) PMID:7947322
- FoxK (Forkhead box K): FoxK<16> PMID:19075113; FoxK<44> PMID:19075113
- fs(1)MY18 (female sterile (1) MY18): fs(1)MY18<1> (embryonic stage)
- Hem (HEM-protein): Hem<unspecified> (embryonic stage) PMID:10766742
- Hinfp (Histone H4 transcription factor): Hinfp<2> (larval stage) PMID:34620709; Hinfp<B> (larval stage) PMID:34620709; Hinfp<1> (larval stage) PMID:34620709
- hkb (huckebein): hkb<unspecified> (embryonic stage) PMID:9435287; hkb<2> (embryonic stage, posterior) PMID:2158673; hkb<1> (embryonic stage, posterior) PMID:2158673; 2 more
- hop (hopscotch): hop<T42> (embryonic stage) PMID:9032284
- if (inflated): if<B2> (embryonic stage) PMID:8482419; if<C2B> PMID:17618618; if<B4> (embryonic stage) PMID:8026331; 7 more
- Kr (Kruppel): Kr<29> (embryonic stage, posterior) PMID:2565277; Kr<21> (embryonic stage, posterior) PMID:2565277
- kst (karst): kst<unspecified> PMID:16537648
- l(2)gl (lethal (2) giant larvae): l(2)gl<ts3> (embryonic stage) PMID:8681808
- La (La autoantigen-like): La<PJ17> (embryonic stage) PMID:10666446
- lab (labial): lab<14> (embryonic stage) PMID:9473327; lab<2> (embryonic stage) PMID:9473327; lab<2> (temperature conditional) PMID:11683178
- LanA (Laminin A): LanA<6A1> (embryonic stage) PMID:7498774; LanA<4A8> (embryonic stage) PMID:7498774; LanA<9-32> PMID:7781902; 2 more
- Mad (Mothers against dpp): Mad<B1> (anterior) PMID:8681796
- Med (Medea): Med<4> (embryonic stage) PMID:9502724; Med<2> (embryonic stage) PMID:7705627
- Mef2 (Myocyte enhancer factor 2): Mef2<26-6> PMID:12366381; Mef2<22-21> (embryonic stage) PMID:7729689; Mef2<22-21> (embryonic stage) PMID:10525355; 5 more
- mesh (mesh): mesh<f04955> (first instar larval stage) PMID:22854041
- mew (multiple edematous wings): mew<H7> PMID:7789263; mew<M6> (embryonic stage) PMID:10529432; mew<81> PMID:7789263; 2 more
- mib2 (mind bomb 2): mib2<1> (embryonic stage) PMID:28282454; mib2<4> (germline clone) PMID:17954605
- mod (modulo): mod<L8> PMID:12834864
- Mtp (Microsomal triacylglycerol transfer protein): Mtp<Δex1> (first instar larval stage) PMID:22844248; Mtp<2L4501> PMID:23132924; Mtp<2L3637> PMID:23132924
- mxc (multi sex combs): mxc<1> PMID:37281385
- Myc (Myc): Myc<4> PMID:23950728; Myc<4> PMID:15128666
- Myo61F (Myosin 61F): Myo61F<920> PMID:17855510
- mys (myospheroid): mys<11> (embryonic stage) PMID:9435290; mys<11> (embryonic stage) PMID:8026331; mys<11> (embryonic stage, germline clone) PMID:10529432
- Myt1 (Myt1): Myt1<1> (third instar larval stage) PMID:33207203
- N (Notch): N<55e11> (late third instar larval stage, somatic clone) PMID:20056890
- nej (nejire): nej<3> (embryonic stage) PMID:9774110; nej<1> (embryonic stage, germline clone) PMID:9774110
- Nopp140 (Nopp140): Nopp140<Δ> (second instar larval stage) PMID:25384888
- P5CDh1 (delta-1-Pyrroline-5-carboxylate dehydrogenase 1): P5cdh1<f04633> (second instar larval stage) PMID:25384888
- Pex5 (Peroxin 5): Pex5<MI06050> (larval stage) PMID:30389805
- pHCl-2 (pH-sensitive chloride channel 2): pHCl-2<pTV-Cherry> (larval stage) PMID:32269334
- pit (pitchoune): pit<10> (embryonic stage) PMID:9716523
- Pngl (PNGase-like): Pngl<ex14> (embryonic stage 16) PMID:28826503; Pngl<ex20> (larval stage) PMID:28826503; Pngl<ex18> (larval stage) PMID:28826503; 1 more
- raw (raw): raw<1> (embryonic stage) PMID:9286684
- rept (reptin): rept<psg10> (third instar larval stage) PMID:24374353
- rib (ribbon): rib<1> (embryonic stage) PMID:9286684; rib<z1> (embryonic stage) PMID:9806782
- ripp (rippchen): ripp<unspecified> PMID:12676319
- sad (shadow): sad<unspecified> PMID:12676319
- sax (saxophone): sax<1> (embryonic stage, maternal effect) PMID:8044839; sax<2> (embryonic stage) PMID:8044839
- shd (shade): shd<unspecified> PMID:12676319
- shn (schnurri): shn<1> (embryonic stage) PMID:7588072
- sisA (sisterless A): sisA<5> (anterior) PMID:10790394
- spo (spook): spo<unspecified> PMID:12676319
- srp (serpent): srp<HO1> (embryonic stage) PMID:8625823; srp<3> (embryonic stage) PMID:7913013; srp<unspecified> (embryonic stage) PMID:9435287; 2 more
- Syx1A (Syntaxin 1A): Syx1A<Δ229> (embryonic stage, maternal effect) PMID:8978057
- tor (torso): tor<rv66> (embryonic stage, posterior) PMID:8458578
- Trf2 (TATA box binding protein-related factor 2): Trf2<G0039> PMID:17948312
- trx (trithorax): trx<B11> (embryonic stage) PMID:7577678
- Tsp2A (Tetraspanin 2A): Tsp2A<1-2> (first instar larval stage) PMID:26848177
- vn (vein): vn<10567> (embryonic stage) PMID:9649506; vn<γ4> (embryonic stage) PMID:9649506
- wg (wingless): wg<l-12> (embryonic stage, heat sensitive) PMID:7588630; wg<l-17> (embryonic stage) PMID:8582292
- zip (zipper): zip<mhc-c1.3> (embryonic stage) PMID:9806782

Further genes annotated to more specific terms (29):
alpha-Spec, arr, Atg101, bin, CG14435, chic, corto, Delta, dom, fkh, fog, gbb, Gp93, HLH54F, hoka, ida, l(1)air16, Mmp2, Mtmr6, Myo31DF, pnt, Ptp52F, puc, Ras85D, Rok,
sqh, sxc, tin, tkv
